Kinase: CDK5 (cyclin dependent kinase 5)
Organism: Homo sapiens
Source: KEA3, HIPPIE library
Content: binding partners from HIPPIE

Interacting proteins (224):
ERBB3, RPS13, OTUB2, RPS4X, TLN1, CCNC, CDK5RAP2, HSCB, CCNE1, CCND3, CDK5R1, MYC, RPTOR, CEP128, SYNJ1, RPS6, CDK20, MAPK10, TRAP1, GAK, NEDD4, PRCC, CALU, FLG2, CDK3,
S100A9, STX1A, GAPDH, MAPT, DNAJA2, PPP1R1B, H1-5, CDKN1B, HTRA2, CDK7, NEDD4L, TFAP2A, HTR6, GORASP2, NTRK1, SUB1, RUVBL2, CCNI2, RPL23, TCP1, TUBB4B, HIF1AN, PLK1, RPS15, RPL38,
ALAS1, CNPPD1, EPHA7, RPS23, RPL35, APP, RPS29, DNM1, NUBP2, AURKC, NEFH, BRCA1, SEPTIN11, RPL13, CCND2, CCT8, FAU, PAK1, SRC, TP53, AMPH, DAB1, UCHL1, EGFR, RPS19,
CDK5, VBP1, ACTN1, S100A8, PIKFYVE, CCNA2, BAG6, FYN, CCNG1, WASF1, MAP2K1, IFNG-AS1, PURA, LARP7, HSPA5, PIP5K1C, CDC25A, VIM, PRKAR1A, RPL36A, HNRNPH3, BAG2, CDK14, DCLK3, NT5C3A,
PRDX1, CHFR, SH3GLB1, NF2, GLUD1, RPL17, PRDX4, ACACA, ATXN2L, CCND1, KLHDC1, YWHAQ, GBP1, RPE, EGLN3, HSPA9, CCT5, PPP1R2, PPP1CA, DIS3, PGAM5, HDAC4, FBXW11, H1-2, LMTK1,
CDKN1A, HSP90AA1, CCNB1, CDK18, RPS3A, EPRS1, CDK16, CABLES1, STUB1, RPL37A, MAST1, SRRM2, MCCC2, CCT6A, CAD, DRG1, CCT3, GRIN2A, RPL24, CRELD2, FSD1, DBN1, CCT7, RPS27, RNF32,
PPARG, AIFM1, PRKACB, SEPTIN7, CSK, NDEL1, RPS3, CABLES2, RPL34, SARNP, LMTK2, CCNI, IRS4, KRT90P, TXNDC5, DCX, CDK5R2, FZR1, SLC25A6, HSPD1, KIF26B, RPS14, SEC16A, H1-4, PTPN2,
CDC25C, DNAJA1, ODF1, CCNH, HSP90AB1, UBE2A, CSNK1D, CDC25B, COPZ1, ABL1, CDC37, MBP, CDH1, ECT2, RPL22, SET, TXN, STIP1, CCDC6, TIMM50, EZR, HSPA8, PRKAR2A, H1-0, RB1,
MEF2A, DPYSL2, EPHA5, HEXIM1, SCYL2, RPL23A, SLC25A3, CCT4, CDK5RAP1, RPS11, STAT3, CHN1, SYN1, FGFR2, GSK3B, STXBP1, FIBP, THOC6, MIR9-1HG, ESR1, CCT2, TUBA1C, PCNA, RPS16
